Organism: Caenorhabditis elegans
Source: WormEnrichr library GO Biological Process 2018
Set type: genes annotated to a Gene Ontology biological process

Genes (35):
lin-17 hmg-1.2 mom-5 dsh-2 cfz-2 egl-20 frk-1 bar-1 lin-18 svh-2 lin-44 mig-5 F11E6.8 eor-2 pry-1 K09E4.1 lit-1 pop-1 eor-1 hmp-2 cwn-1 mom-2 let-23 dsh-1 mig-1
F14B4.1 rme-2 wrm-1 mom-4 mom-1 egl-27 sfrp-1 apr-1 kin-19 cwn-2

Gene list: Wnt signaling pathway (GO:0016055)
